Organism: Homo sapiens
Source: Gene Ontology annotations
Aspect: molecular function
Evidence codes: IBA biological aspect of ancestor; IDA direct assay; IEA electronic annotation; IPI physical interaction

Genes annotated directly (4):
- SNX4 (sorting nexin 4): enables, IDA PMID:9819414
- LEP: enables, IPI with LEPR (occurs in brain microvascular endothelial cell; part of leptin-mediated signaling pathway) PMID:27037668; IBA
- SNX1 (sorting nexin 1): enables, IDA PMID:9819414; IEA
- SNX2 (sorting nexin 2): enables, IDA PMID:9819414; IEA

GO term: leptin receptor binding
Binding to a leptin receptor.
Identifier: GO:1990460
Parent terms: is a signaling receptor binding
